GO term: oxidoreductase activity, acting on CH-OH group of donors
Species: Macaca mulatta
Database: Gene Ontology annotations
Description: Catalysis of an oxidation-reduction (redox) reaction in which a CH-OH group act as a hydrogen or electron donor and reduces a hydrogen or electron acceptor.
Identifier: GO:0016614
Parent terms: is a oxidoreductase activity
Child terms with annotated genes: glucose dehydrogenase activity (2); lactate dehydrogenase activity (9); choline dehydrogenase activity (1); malate dehydrogenase activity (7); oxidoreductase activity, acting on the CH-OH group of donors, NAD or NADP as acceptor (123); oxidoreductase activity, acting on the CH-OH group of donors, cytochrome as acceptor (1); oxidoreductase activity, acting on the CH-OH group of donors, oxygen as acceptor (3); oxidoreductase activity, acting on the CH-OH group of donors, quinone or similar compound as acceptor (1); hexitol dehydrogenase activity (1); (2R)-oxo-acid reductase activity (1); ketoreductase activity (2); (S)-2-hydroxyglutarate dehydrogenase activity (5); hydroxyacid-oxoacid transhydrogenase activity (1); (R)-2-hydroxyglutarate dehydrogenase activity (2)
Aspect: molecular function
Evidence codes: IEA electronic annotation

Genes annotated directly (3):
- CHDH (choline dehydrogenase): enables, IEA
- DCXR (dicarbonyl and L-xylulose reductase): enables, IEA
- D2HGDH (D-2-hydroxyglutarate dehydrogenase): enables, IEA

Further genes annotated to more specific terms (127):
A0A5F7ZCS3, A0A5F8A282, ADH1A2, ADH1B, ADH4, ADH5, ADH6, ADHFE1, AKR1A1, AKR1B1, AKR1C1, AKR1C2, AKR1D1, AKR1E2, AKR7A2, ALDH3A2, BDH1, BDH2, CBR1, CBR3, CBR4, CRYL1, CTBP1, CTBP2, DHDH,
DHRS1, DHRS11, DHRS2, DHRS3, DHRS4, DHRS4L1, DHRS7, DHRS7B, DHRS7C, DHRS9, EHHADH, FASN, G6PD, GFUS, GPD1, GPD1L, GPD2, GRHPR, H6PD, HADH, HADHA, HAO1, HAO2, HIBADH, HMGCR,
HPGD, HSD11B1, HSD11B1L, HSD11B2, HSD17B1, HSD17B10, HSD17B11, HSD17B12, HSD17B13, HSD17B14, HSD17B2, HSD17B3, HSD17B4, HSD17B6, HSD17B7, HSD17B8, HSD3B1, HSD3B2, HSD3B7, IDH1, IDH2, IDH3A, IDH3B, IDH3G, IMPDH1,
IMPDH2, KCNAB2, KDSR, L2HGDH, LDHA, LDHAL6A, LDHAL6B, LDHB, LDHC, LDHD, LOC100424103, LOC106996453, LOC696854, LOC698764, LOC711440, LOC713150, LOC713738, LOC715623, LOC720399, LOC722496, LOC722798, MDH1, MDH1B, MDH2, ME1,
ME2, ME3, MIOX, NSDHL, PGD, PHGDH, PRXL2B, RDH10, RDH11, RDH12, RDH13, RDH14, RDH16, RDH5, RDH8, SDR16C5, SDR42E1, SDR42E2, SDR9C7, SORD, SPR, SRD5A2, TDH, TRAPPC1, UEVLD,
UGDH, WWOX
